Organism: Homo sapiens
Source: DrugCentral

Targets (19):
- ABCB1 (ATP binding cassette subfamily B member 1): pKi 4.32; transporter
- ADRB1 (adrenoceptor beta 1): antagonist; mechanism of action; pKi 8.71; gpcr
- ADRB2 (adrenoceptor beta 2): antagonist; mechanism of action; pKi 8.25; gpcr
- ADRB3 (adrenoceptor beta 3): antagonist; pKi 6.22; gpcr
- CACNA1C (calcium voltage-gated channel subunit alpha1 C): pKi 4.319; ion channel
- CYP1A2 (cytochrome P450 family 1 subfamily A member 2): pIC50 5.398; enzyme
- CYP2D6 (cytochrome P450 family 2 subfamily D member 6 (gene/pseudogene)): pIC50 5.699; enzyme
- HCN4 (hyperpolarization activated cyclic nucleotide gated potassium channel 4): pIC50 4.297; ion channel
- HRH1 (histamine receptor H1): pKi 4.699; gpcr
- HTR1A (5-hydroxytryptamine receptor 1A): pKi 6.913; gpcr
- HTR1B (5-hydroxytryptamine receptor 1B): pKi 6.197; gpcr
- HTR1D (5-hydroxytryptamine receptor 1D): pKi 5.346; gpcr
- HTR2A (5-hydroxytryptamine receptor 2A): pKi 5.378; gpcr
- HTR2B (5-hydroxytryptamine receptor 2B): pKi 6.662; gpcr
- HTR2C (5-hydroxytryptamine receptor 2C): pKi 5.92; gpcr
- HTR6 (5-hydroxytryptamine receptor 6): pKi 5.847; gpcr
- SIGMAR1 (sigma receptor chaperone 1): pKi 5.919; membrane receptor
- SLC22A1 (solute carrier family 22 member 1): pIC50 4.2; transporter
- SLC6A4 (solute carrier family 6 member 4): pKi 6.695; transporter

Compound: propranolol
